cellular response to hydroxyurea
Homo sapiens, Harmonizome dataset GO Biological Process Annotations 2025

Any process that results in a change in state or activity of a cell (in terms of movement, secretion, enzyme production, gene expression, etc.) as a result of a hydroxyurea stimulus. (Gene Ontology, GO_0072711)

Link: http://amigo.geneontology.org/amigo/term/GO:0072711
Set type: biological process
Association: gene-biological process associations from curated gene annotations
Measurement: association by literature curation

Genes (9):
ATRX, BLM, DDI1, DDI2, DDX11, NSMCE3, RTF2, SPIDR, TIMELESS
